# Alexithymia

Organism: Homo sapiens
Source: Harmonizome dataset DisGeNET Gene-Phenotype Associations
Set type: phenotype
Association: gene-phenotype associations curated from genetic association studies
Measurement: genetic association by data aggregation from genome-wide association and other genetic association studies

An agnosia that is a deficiency in understanding, processing, or describing emotions. (Human Disease Ontology, DOID_0060131)

Genes (37):
SLC6A4, IL1B, IL18, BDNF, HTR1A, CASP8, IL6, COMT, CHST3, ARHGAP32, SCLY, REN, DRD2, OXTR, ACE, TNF, TBCA, ACSM3, TAS2R38, CAST, IL1A, ANKK1, GOLPH3, KRT7, ESR1,
YWHAE, PAFAH1B1, TP53AIP1, SF3B1, ASXL1, ARSD, TET2, TAL1, TMEM278, SERPING1, ATF7IP, BAG3

Link: https://www.disgenet.org/browser/0/1/0/C0002020
